Transcription factor: NFYA (nuclear transcription factor Y subunit alpha)
Organism: Homo sapiens
Source: UniBind robust binding sites (part 2 of 2)
Method: ChIP-seq peaks with a well-placed motif match, within 1000 bases of a transcription start site; from most of the collection's experiments

Genes with a site, most supported first, continued:
SUGP2, SLC25A42, TMEM161A, GATAD2A, ZNF101, ZNF253, ZNF93, ZNF682, ZNF486, ENSG00000267383, ZNF626, ENSG00000269110, ZNF66, ZNF85, ENSG00000289297, ZNF430, ZNF714, ZNF431, ZNF708, ZNF738, ZNF493, ZNF429, AC123912.1, ZNF100, ZNF43,
ZNF257, ZNF724, ZNF91, ZNF675, ZNF681, RPSA2, ZNF726, ZNF254, AC092279.1, ANKRD27, RGS9BP, ENSG00000290058, CEP89, FAAP24, CEBPG, PMIS2, LINC01766, RBM42, ZBTB32, U2AF1L4, ENSG00000188223, PSENEN, ENSG00000267120, PROSER3, ARHGAP33,
SDHAF1, ALKBH6, ENSG00000248101, LOC101927572, WDR62, THAP8, TBCB, POLR2I, LINC00665, DPF1, TSLIG3C, HNRNPL, SIRT2, NFKBIB, SARS2, MRPS12, PAK4, PAF1, MED29, TIMM50, DYRK1B, SERTAD1, AC010271.2, SERTAD3, SERTAD3-AS1,
SHKBP1, LTBP4, COQ8B, SNRPA, ACTMAP, ENSG00000268975, RAB4B, ENSG00000171570, HNRNPUL1, DMAC2, AC243960.3, ENSG00000289298, DMRTC2, LYPD4, ZNF574, ENSG00000289115, DEDD2, ZNF526, CIC, ENSG00000213904, TOMM40, ENSG00000267282, APOC1, APOC1P1, TRAPPC6A,
BLOC1S3, ERCC2, ERCC1, FOSB, OPA3, EML2, QPCTL, SNRPD2, ENSG00000279407, SIX5, ENSG00000267395, CCDC61, CALM3, PPP5D1P, DACT3, DACT3-AS1, PRKD2, ARHGAP35, TMEM160, DHX34, ENSG00000288827, NAPA, BICRA, BICRA-AS2, SYNGR4,
TMEM143, CYTH2, LOC105372430, SPHK2, AC022154.1, DBP, SEC1P, IZUMO1, NUCB1, FTL, GYS1, RUVBL2, CGB2, ENSG00000267335, CGB1, CGB7, ENSG00000283251, PPFIA3, C19orf73, PIH1D1, ALDH16A1, RPL13A, PRMT1, AP2A1, MED25,
VRK3, ZNF473, MYH14, ENSG00000279676, AC011473.3, LOC100133225, SIGLECL1, ETFB, AC008750.5, ENSG00000268889, ZNF613, PPP2R1A, ZNF766, PRPF31, TFPT, CNOT3, LENG1, LENG8, LENG8-AS1, DNAAF3, LOC124904795, KMT5C, AC020922.4, UBE2S, ISOC2,
ZNF628, ENSG00000269859, NLRP4, ENSG00000279959, ZNF444, ZSCAN5A, ZSCAN5A-AS1, AURKC, ZNF805, ZNF543, ZNF304, AC005261.2, ZNF17, ZNF749, ZNF772, ENSG00000268163, ENSG00000268266, ZNF419, ENSG00000268107, ZNF416, ZNF211, ZNF551, ENSG00000269026, ZNF776, ZNF586,
ZNF552, ENSG00000268750, ZNF587B, ZNF417, ENSG00000269476, ZSCAN18, ZNF8-ERVK3-1, ZNF8-DT, ZNF8, RPS5, MIR4754, ZNF584, ENSG00000232098, ZNF324, ZNF446, AC012313.7, ENSG00000267858, MZF1, RPL23AP79, ID2, MBOAT2, ENSG00000290023, YWHAQ, KLF11, RRM2,
PDIA6, LRATD1, RDH14, LAPTM4A, ENSG00000223734, RHOB, ENSG00000290108, WDCP, DNAJC27, DNAJC27-AS1, SELENOI, ADGRF3, CENPA, AGBL5, ZNF513, YPEL5, LCLAT1, SLC30A6, SLC30A6-DT, YIPF4, LINC03063, HNRNPLL, DHX57, MORN2, THADA,
PLEKHH2, PPM1B, ENSG00000273106, ENSG00000285542, SOCS5, ENSG00000222005, CALM2, ENSG00000273269, MSH2, FBXO11, LOC100506235, RTN4, CFAP36, PNPT1, SANBR, XPO1, LOC107985767, ENSG00000289855, FAM161A, ENSG00000289247, EHBP1, OTX1, MDH1, WDPCP, UGP2,
ENSG00000289943, LINC02579, ENSG00000226756, ENSG00000226819, MXD1, C2orf42, PAIP2B, ZNF638, SFXN5, PRADC1, CCT7, TPRKB, STAMBP, MTHFD2, AC073263.2, WBP1, SEMA4F, HK2, HK2-DT, DNAH6, RNF181, ENSG00000288858, IMMT, AC009309.1, KDM3A,
ENSG00000266931, ANAPC1P2, EIF2AK3, EIF2AK3-DT, STARD7, ENSG00000204685, ARID5A, LMAN2L, CNNM3, ENSG00000289135, ANKRD39, ACTR1B, LOC124900516, LOC105373508, MRPS9, MRPS9-AS2, AC018802.2, NCK2, AC064869.1, GACAT1, BUB1, LOC105373554, BCL2L11, SLC20A1, ENSG00000237753,
CKAP2L, RALB, IWS1, SAP130, VMA22, IMP4, POTEE, ENSG00000285819, R3HDM1, ZRANB3, MCM6, ARL6IP6, PRPF40A, NR4A2, PKP4, CCDC148, CERS6, SPC25, DLX2, DLX2-DT, SP3, ENSG00000289296, ATF2, MIR933, AC096649.1,
DUSP19, PMS1, ORMDL1, GLS, STAT1, COQ10B, ORC2, ENSG00000183308, NDUFB3, HYCC2, FLACC1, FAM117B, KLF7, MIR7845, CCNYL1, PTH2R, CPS1, LANCL1, AAMP, PNKD, CDK5R2, ANKZF1, ATG9A, SERPINE2, ARMC9,
NUCLEOLIN, LINC00471, PTMA, COPS7B, PDE6D, AC114812.2, HJURP, UBE2F, UBE2F-SCLY, SCLY, HES6, PER2, ENSG00000283635, ENSG00000286160, HDAC4, HDAC4-AS1, LOC124908011, CAPN10, CAPN10-DT, PPP1R7, PASK, DTYMK, ING5, LINC03100, ENSG00000291147,
TCF15, PTPRA, ADISSP, PANK2, ENSG00000229539, PCNA, CDS2, LINC00658, LOC124904863, LINC00654, TRMT6, MCM8, ENSG00000286235, RRBP1, SEC23B, RALGAPA2, ACSS1, ID1, ENSG00000289875, BCL2L1, TPX2, ENSG00000289492, E2F1, PXMP4, PHF20,
MROH8, RPN2, CTNNBL1, SACK1D, PLCG1, PLCG1-AS1, CHD6, SRSF6, ENSG00000288000, LINC01260, YWHAB, AL008725.1, PIGT, ACOT8, ZSWIM3, ZSWIM1, PCIF1, AL162458.1, ZMYND8, ENSG00000224565, CSE1L, CSE1L-DT, SNORD12, ENSG00000277967, PEDS1,
PEDS1-UBE2V1, PARD6B, AURKA, CSTF1, AL133232.1, AL157414.2, GNAS-AS1, ENSG00000274491, ENSG00000275069, ATP5F1E, ENSG00000289837, SYCP2, FAM217B, ENSG00000130703, CABLES2, DIDO1, GID8, TPD52L2, ENSG00000268858, ENSG00000290226, ENSG00000290523, LOC105377134, LTN1, USP16, AF129075.2,
SOD1, ENSG00000234509, LOC101928107, GART, SON, ITSN1, CRYZL1, RCAN1, ENSG00000288711, HMGN1, SH3BGR, RSPH1, RSPH1-DT, ENSG00000182912, PCBP3, FTCD, LSS, MCM3AP-AS1, C21orf58, PCNT, DIP2A, ENSG00000289421, HDHD5, HDHD5-AS1, BCL2L13,
ATP6V1E1, ESS2, UFD1-AS1, C22orf39, UFD1, CDC45, ARVCF, TANGO2, DGCR8, ENSG00000290981, CRKL, P2RX6, ENSG00000284130, LRRC74B, ENSG00000206145, ENSG00000290799, SDF2L1, LOC107985532, MIR301B, YPEL1, ZNF280A, DERL3, CABIN1, HSCB, CHEK2,
XBP1, Z93930.2, NF2, MORC2, TUG1, RPS15AP37, PISD, AP1B1P1, RFPL3, ENSG00000289873, MCM5, IFT27, PDXP-DT, PDXP, LGALS1, TRIOBP, GCAT, ANKRD54, MIR658, GTPBP1, SUN2, ATF4, TNRC6B, ENSG00000261202, MRTFA,
RBX1, L3MBTL2, TEF, ACO2, PHF5A, POLR3H, CCDC134, SREBF2, CENPM, SMDT1, NDUFA6, NDUFA6-DT, AL021878.2, LINC01315, PACSIN2, SCUBE1, LINC01639, EFCAB6, EFCAB6-DT, PPARA, GTSE1, GTSE1-DT, ALG12, CRELD2, PIM3,
SELENOO, TRABD-AS1, CHKB, CHKB-DT, LMCD1, ENSG00000227110, AC037193.1, SETD5, THUMPD3-AS1, MTMR14, OGG1, RPUSD3, CRELD1, LINC01267, NR2C2, FGD5-AS1, HACL1, BTD, ANKRD28, AC090945.1, DPH3, OXNAD1, LINC00690, SGO1, ENSG00000231304,
TOP2B, MIR4442, NEK10, AC099535.2, SLC4A7, UBP1, MLH1, EPM2AIP1, ACAA1, OXSR1, SLC25A38, AC104850.2, RPSA, ENSG00000223797, RPL14, ULK4, VIPR1, SS18L2, HIGD1A, ENSG00000280571, SACM1L, ENSG00000230530, LZTFL1, AC099782.2, CCDC12,
MAP4, CDC25A, CCDC51, TMA7, ENSG00000164053, AC134772.1, SLC26A6, ENSG00000228350, QARS1, RHOA, TCTA, ENSG00000290318, NICN1, ENSG00000283189, DAG1, GMPPB, RBM6, TUSC2, C3orf18, CISH, MAPKAPK3, MANF, ENSG00000288988, DCAF1, DUSP7,
UQCC5, SELENOK, ENSG00000289063, CCDC66, APPL1, HESX1, ARF4, ENSG00000272146, FHIT, LRIG1, KBTBD8, AC020655.1, SUCLG2, SUCLG2-DT, SAMMSON, CADM2, DCBLD2, AC091212.1, TOMM70, LNP1, TMEM45A, ZBTB11, ZBTB11-AS1, CBLB, ENSG00000288848,
BBX, USF3, QTRT2, CCDC191, ZBTB20, AC026341.1, ENSG00000288896, GSK3B, GSK3B-DT, RABL3, GTF2E1, GOLGB1, ENSG00000288868, FAM162A, MIX23, WDR5B, ENSG00000242531, WDR5B-DT, CHCHD6, TPRA1, PODXL2, ENSG00000285600, RUVBL1, EEFSEC, GATA2,
CNBP, LOC105374101, EFCAB12, MBD4, IFT122, NUDT16L2P, NUDT16-DT, NUDT16, NCK1, NCK1-DT, SLC25A36, RNF7, ENSG00000285558, TFDP2, HLTF, HLTF-AS1, RNF13, MBNL1, RAP2B, AC117394.2, ENSG00000289885, SLC33A1, ENSG00000284952, LOC105374174, MLF1,
MLF1-DT, TRIM59, TRIM59-IFT80, KPNA4, KRT8P12, PDCD10, SERPINI1, GOLIM4, AC069243.1, EIF5A2, AC061708.1, ECT2, ACTL6A, NDUFB5, MRPL47, ENSG00000288698, MCCC1, KLHL24, MAP3K13, SENP2, ETV5, DNAJB11, TBCCD1, HES1, ENSG00000289385,
ACAP2, NCBP2, NCBP2AS2, DRC9, LMLN, ZNF718, ZNF732, ZNF721, ABCA11P, PCGF3-AS1, MAEA, UVSSA, SLBP, NSD2, MXD4, RNF4, ADD1, MSX1, JAKMIP1, C4orf50, JAKMIP1-DT, WFS1, MRFAP1L2, LINC02482, TADA2B,
CFAP184, GRPEL1, AFAP1-AS2, PACRGL, WDR19, ENSG00000249207, LIAS, RPL9, ENSG00000205794, FRYL, DCUN1D4, SNORA26, DANCR, LOC107986281, MIR4449, SCFD2, CENPC, AC021180.1, CXCL10, CCNG2, CFAP299, SEC31A, THAP9, THAP9-AS1, COPS4,
HERC3, FAM13A, EIF4E, AC019131.1, H2AZ1, ENSG00000245322, PPP3CA, PPP3CA-DT, UBE2D3, ENSG00000246560, ZGRF1, LARP7, CCNA2, BBS12, ENSG00000224786, LOC105377411, SCLT1, C4orf33, PCDH10, PCDH10-DT, SCOC, ENSG00000196951, ELMOD2, LSM6, TMEM184C,
ENSG00000251298, NR3C2, GUCY1B1, ETFDH, C4orf46, TMEM192, MSMO1, HMGB2, ENSG00000288728, FBXO8, CEP44, TRAPPC11, RWDD4, ENSG00000287349, CENPU, SLC25A4, LINC01511, MTRR, FASTKD3, LINC02226, MIR4458HG, AC091965.1, LINC02213, OTULINL, C5orf22,
DROSHA, MTMR12, TARS1, ENSG00000249572, NADK2, SLC1A3-AS1, ENSG00000248587, RIMOC1, HMGCS1, MRPS30, MRPS30-DT, LINC02105, ARL15, ENSG00000288957, IL6ST, IL6ST-DT, DEPDC1B, ENSG00000287434, ERCC8, NDUFAF2, PPWD1, CENPK, MAST4, CCNB1, AC010273.2,
KGD4, MCCC2, MRPS27, HMGCR, AC008897.2, POC5, ENSG00000205464, XRCC4, TMEM167A, CETN3, CETN3-AS1, ARRDC3-AS1, ERAP1, LOC105379109, FBXL17, ENSG00000286503, FER, PJA2, TMEM232, STARD4, STARD4-AS1, DCP2, TNFAIP8, CSNK1G3, ENSG00000288766,
LMNB1, LMNB1-DT, P4HA2-AS1, IRF1, HNRNPA0, BRD8, KIF20A, CDC23, ETF1, ENSG00000289155, ENSG00000286403, PSD2-AS1, ANKHD1, ANKHD1-DT, ANKHD1-EIF4EBP3, IK, NDUFA2, MIR3655, RBM27, RBM27-POU4F3, TCERG1, PCYOX1L, ENSG00000253618, SLC26A2, DCTN4,
G3BP1, ATOX1, LOC100652758, SAP30L, SAP30L-AS1, HAVCR2, MED7, THG1L, PWWP2A, PTTG1, CCNG1, ENSG00000254186, HMMR, NUDCD2, MAT2B, PANK3, CREBRF, AC008632.1, CPEB4, RNF44, MXD3, LMAN2, GRK6, NHP2, ENSG00000289726,
HNRNPAB, ENSG00000289390, CANX, MAML1, MAPK9, MAPK9-DT, CNOT6, AC008443.3, BMP6, EEF1E1, LOC105374910, ENSG00000265818, ENSG00000233656, MYLIP, ENSG00000286631, AL132775.1, ENSG00000287483, E2F3, ENSG00000289981, GMNN, H2BC1, H2AC1, H3C1, H4C1, H3C2,
H2AC4, H1-2, H4C3, H2BC4, ENSG00000291336, H2AC6, H1-4, ENSG00000291338, H2BC5, ENSG00000289117, ENSG00000216331, H3C4, H2AC7, H2BC7, ENSG00000282988, H2BC8, H2AC8, H1-3, H2BC9, H3C7, BTN3A2, BTN2A2, BTN3A1, BTN2A3P, BTN2A1,
ENSG00000290055, ZNF322, LINC00240, GUSBP2, H2BC11, H2AC11, H2BC12, MIR3143, H2AC12, H2BC13, H2AC13, H3C10, H2BC15, H2AC15, H2BC16P, H2AC16, H3C12, H2BC17, H2AC17, ZSCAN31, ENSG00000289467, ENSG00000290051, HLA-F-AS1, ENSG00000227758, ENSG00000273340,
POLR1H, POLR1HASP, ENSG00000278773, TRIM26, HLA-E, MRPS18B, PPP1R10, MDC1, TUBB, TCF19, CCHCR1, POU5F1, HLA-C, ENSG00000288813, ENSG00000229836, HLA-B, ENSG00000271581, MICA, HCP5, ENSG00000233902, MICB, PRRC2A, ENSG00000289375, MSH5, CLIC1,
MSH5-SAPCD1, HSPA1A, HSPA1L, HSPA1B, ENSG00000289829, NEU1, WHR1, DXO, ATF6B, FKBPL, RNF5, AGPAT1, GPSM3, HLA-DRA, ENSG00000196301, HLA-DQB1, LINC03219, ENSG00000289559, HLA-DMA, ENSG00000248993, BRD2, AL645941.3, HSD17B8, HCG25, ENSG00000289975,
PFDN6, WDR46, MIR6834, ZBTB22, DAXX, KIFC1, PHF1, CUTA, ZBTB9, ENSG00000274259, BRPF3, ENSG00000246982, SRSF3, PPIL1, TBC1D22B, TMEM217, TMEM217B, GLO1, TDRG1, LINC00951, NFYA, OARD1, CCND3, TAF8, TBCC,
CNPY3, ENSG00000287825, PPP2R5D, PPP2R5D-DT, MRPL2, KLC4, SRF, ENSG00000237530, CYP39A1, SLC25A27, PGK2, LOC101927020, MCM3, ENSG00000216775, LOC730101, ELOVL5, MTO1, HMGN3, LCA5, AL391840.3, TTK, BCKDHB, IBTK, TBX18, ORC3,
RARS2, PNRC1, PNRC1-DT, CASP8AP2, RTN4IP1, QRSL1, CDK19, DSE, TSPYL1, RSPH4A, NUS1, ENSG00000289372, ASF1A, HSF2, STX7, MTFR2, PEX7, CCDC28A, CCDC28A-AS1, ENSG00000288714, ENSG00000229017, LTV1, STXBP5-AS1, AL031056.1, NUP43,
RAET1G, ULBP2, FBXO5, AL080276.2, WTAP, ACAT2, SOD2-OT1, SOD2, MRPL18, TCP1, LOC124901499, MPC1, ENSG00000261420, RAMACL, RPS6KA2, PSMB1, TBP, PDCD2, SUN1, GET4, CHLSN, TTYH3, GNA12, TNRC18, ENSG00000290091,
ACTB, AIMP2, PMS2, USP42, ENSG00000290835, RPA3, UMAD1, ENSG00000283549, GLCCI1, PHF14, ARL4A, ETV1, ANKMY2, BZW2, TSPAN13, SNX13, ENSG00000279048, SP4, ENSG00000290069, HYCC1, NUP42, ENSG00000289109, OSBPL3, CYCS, ENSG00000290106,
HIBADH, FKBP14, MTURN, LOC105375216, ZNRF2, GGCT, ITPRID1, STARD3NL, POLD2, DDX56, OGDH, PPIA, H2AZ2, H2AZ2-DT, LINC01446, SEC61G, SEC61G-DT, CCT6A, PSPH, CHCHD2, ZNF736, ZNF680, ZNF107, ZNF138, ZNF273,
ERV3-1, ZNF92, CCT6P1, LINC03006, CCT6A2P, ASL, TPST1, KCTD7, ENSG00000284461, ENSG00000289177, GTF2IRD1P1, TYW1, ENSG00000291153, PMS2P4, TYW1B, PMS2P7, STAG3L3, BAZ1B, BCL7B, BUD23, DNAJC30, METTL27, GTF2IRD1, GTF2I, ENSG00000277072,
ENSG00000289346, ENSG00000290833, PMS2P2, STAG3L1, HIP1, TMEM120A, ENSG00000289059, CCDC146, ENSG00000214439, ENSG00000291121, RSBN1L, APTR, PHTF2, TMEM60, PEX1, RBM48, BET1, TECPR1, ZNF789, ZNF394, ZKSCAN5, MCM7, AP4M1, LAMTOR4, ENSG00000288976,
PMS2P1, ENSG00000272752, ENSG00000290682, AGFG2, LRCH4, FBXO24, MOSPD3, ACTL6B, FAM185A, AC105052.5, ENSG00000228393, ENSG00000239569, HBP1, DOCK4, ZNF277, SAMTOR, GPR85, TES, ING3, AASS, ENSG00000234418, SND1, ENSG00000240790, ENSG00000242588, ENSG00000273270,
CALU, TSPAN33, STRIP2, KLHDC10, CEP41, CHCHD3, RNU6-92P, EXOC4, BPGM, SLC13A4, CREB3L2, TRIM24, FMC1, FMC1-LUC7L2, LUC7L2, AC083880.1, MKRN1, CASP2, ENSG00000231840, EZH2, PDIA4, ZNF862, ZNF775, AOC1, ABCB8,
ABCF2, ABCF2-H2BK1, RHEB, LINC01003, ACTR3B, ENSG00000289146, ENSG00000214106, INSIG1, INSIG1-DT, MNX1, ENSG00000243479, ARHGEF10, AGPAT5, ENSG00000249898, TNKS, FDFT1, AC069185.1, NUDT18, PIWIL2, ENSG00000254064, SLC25A37, KCTD9, CDCA2, BNIP3L, SDAD1P1,
STMN4, TRIM35, PTK2B, ESCO2, RNU6-1276P, RNF122, PLPBP, BAG4, LSM1, LETM2, AC016813.1, ADAM9, TM2D2, GINS4, AP3M2, AC103724.3, MCM4, PRKDC, CHCHD7, PLAG1, ARMC1, MTFR1, TERF1, RDH10-AS1, ELOC,
PEX2, ENSG00000288756, HEY1, LINC01607, WWP1, WWP1-AS1, TRIQK, RAD54B, NDUFAF6, CCNE2, TP53INP1, YWHAZ, UBR5, KLF10, LOC101927245, AZIN1, ENSG00000289653, AC012564.1, EIF3E, EMC2, EBAG9, EBAG9UORF, EIF3H, UTP23, MED30,
ATAD2, TMEM65, SQLE, SQLE-DT, RHPN1, RHPN1-AS1, PYCR3, SHARPIN, MAF1, HGH1, MROH1, ZFTRAF1, AC084125.1, RECQL4, LRRC14, ZNF252P-AS1, ZNF252P, RCL1, NOL6, UBAP1, NUDT2, KIF24, DCTN3, GALT, ENSG00000258728,
IL11RA, DNAJB5, DNAJB5-DT, VCP, FANCG, STOML2, ATOSB, TMEM8B, HINT2, FAM221B, ENSG00000285645, CLTA, GNE, ZBTB5, KLF9, ABHD17B, C9orf85, PSAT1, TLE4, HNRNPK, RMI1, AL353752.2, CKS2, NFIL3, IARS1,
BICD2, FAM120AOS, PTPDC1, MIRLET7A1HG, PCAT7, ZNF367, HABP4, CDC14B, ERP44, INVS, ZNF189, MRPL50, RNF20, PGAP4, AL138895.1, MEGF9, PHF19, CNTRL, PDCL, ZBTB26, RABGAP1, ENSG00000286718, STRBP, SCAI, HSPA5,
HSPA5-DT, ENSG00000229582, RALGPS1, SLC2A8, TTC16, PTRH1, AL162586.2, PIP5KL1, EEIG1, SLC25A25, NAIF1, AL360268.1, GOLGA2, SWI5, ODF2, ZDHHC12, ENSG00000223478, SPOUT1, MIGA2, DOLPP1, AL592211.2, IER5L, EXOSC2, ABL1, LOC128092248,
NUP214, ENSG00000289000, GFI1B, GTF3C5, LOC105376306, SLC2A6, RNU6ATAC, LOC105376314, PHPT1, ENSG00000288873, EDF1, TRAF2, MIR4479, SAPCD2, TPRN, TUBB4B, MRPL41, GTPBP6, SLC25A6, ENSG00000289620, MSL3, TCEANC, PIGA, TXLNG, CDKL5,
PDHA1, DDX53, POLA1, ATP6AP2, RP2, ENSG00000288759, NDUFB11, RBM10, CDK16, ARAF, ENSG00000289890, ELK1, UXT, UXT-AS1, ZNF630, AC244636.3, ENSG00000291285, SSX5, LOC100420083, SSX1, LOC791091, ENSG00000234391, SSX9P, SSX3, ENSG00000225055,
EBP, ENSG00000286268, RBM3, AC115618.1, WAS, SUV39H1, AC231533.1, HDAC6, PQBP1, TIMM17B, PIM2, OTUD5, ENSG00000288908, RNU6-722P, WDR45, PPP1R3F, SSX7, ENSG00000228354, FAM156A, TSPYL2, KANTR, AL591212.1, PHF8, ARHGEF9, LOC128031833,
AMER1, AL356317.2, LAS1L, IGBP1, KIF4A, PDZD11, NONO, TAF1, ENSG00000237265, CXorf49C, PIN4, XIST, ENSG00000278039, UPRT, ATRX, MAGT1, PGK1, CENPI, GLA, HNRNPH2, MORF4L2, ENSG00000231154, DNAAF6, NUP62CL, PSMD10,
ATG4A, AMOT, CT47C1, ENSG00000227864, ZDHHC9, ENOX2, PHF6, CT55, ZNF449, ZNF75D, RBMX, HMGB3, BX546450.1, NSDHL, CETN2, TREX2, HAUS7, IDH3G, SSR4, MECP2, EMD, ATP6AP1, ATP6AP1-DT, VBP1
